distal arthrogryposis type 1
Caenorhabditis elegans, Alliance of Genome Resources disease annotations

A distal arthrogryposis characterized by autosomal domiant inheritance of contractures of the distal regions of the hands and feet with no facial involvement or other anomalies.

Identifier: DOID:0111596
Synonyms: AMCD1; DA1; digitotalar dysmorphism; distal arthrogryposis multiplex congenita, type 1; distal arthrogryposis multiplex congenita, type I; hereditary ulnar drift
Parent terms: is a distal arthrogryposis; is a Congenital Foot Deformities; is a Congenital Hand Deformities
Child terms with annotated genes: distal arthrogryposis type 1A (2); distal arthrogryposis type 1C (2)
Evidence codes: IEA electronic annotation

Associated genes (6):
- myo-2 (Myosin-2): implicated via orthology, IEA based on Mhc (Dme)
- unc-54 (Myosin-4): implicated via orthology, IEA based on Mhc (Dme)
- myo-5 (MYOsin heavy chain structural genes): implicated via orthology, IEA based on Mhc (Dme)
- myo-1 (Myosin-1): implicated via orthology, IEA based on Mhc (Dme)
- lev-11 (Levamisole resistant protein 11;Tropomyosin;Tropomyosin isoforms a/b/d/f;Tropomyosin isoforms c/e): implicated via orthology, IEA based on TPM2 (Hsa)
- myo-3 (Myosin-3): implicated via orthology, IEA based on Mhc (Dme)

Further genes annotated to more specific terms (2):
mlc-1 mlc-2
